Organism: Saccharomyces cerevisiae S288C
Source: Gene Ontology annotations
Aspect: biological process
Evidence codes: IBA biological aspect of ancestor; IDA direct assay; IGI genetic interaction; IMP mutant phenotype

Genes annotated directly (3):
- GCN4 (amino acid starvation-responsive transcription factor GCN4): involved in, IGI with GCD1 PMID:6351059; IMP PMID:6351059; IBA
- GCN3 (translation initiation factor eIF2B subunit alpha): involved in, IGI with GCD1 PMID:6351059; IMP PMID:6351059
- GCN2 (serine/threonine-protein kinase GCN2): involved in, IGI with GCD1 PMID:6351059; IMP PMID:6351059; IMP PMID:7623840; IDA PMID:9430731

GO term: positive regulation of cellular response to amino acid starvation
Any process that activates or increases the frequency, rate or extent of cellular response to amino acid starvation.
Identifier: GO:1903833
Synonyms: up regulation of cellular response to amino acid starvation; up-regulation of cellular response to amino acid starvation; upregulation of cellular response to amino acid starvation
Parent terms: is a positive regulation of response to nutrient levels; is a positive regulation of cellular process; is a regulation of cellular response to amino acid starvation
Regulates: positively regulates cellular response to amino acid starvation
